Set: ATR
Species: Homo sapiens
Database: Harmonizome dataset Kinase Library Serine Threonine Kinome Atlas
Description: ATR serine/threonine kinase. The protein encoded by this gene belongs the PI3/PI4-kinase family, and is most closely related to ATM, a protein kinase encoded by the gene mutated in ataxia telangiectasia. This protein and ATM share similarity with Schizosaccharomyces pombe rad3, a cell cycle checkpoint gene required for cell cycle arrest and DNA damage repair in response to DNA damage. This kinase has been shown to phosphorylate checkpoint kinase CHK1, checkpoint proteins RAD17, and RAD9, as well as tumor suppressor protein BRCA1. Mutations of this gene are associated with Seckel syndrome. An alternatively spliced transcript variant of this gene has been reported, however, its full length nature is not known. Transcript variants utilizing alternative polyA sites exist. [provided by RefSeq, Jul 2008] (NCBI Entrez Gene Database, 545)
Set type: kinase
Association: substrate-kinase associations from high-thorughput phosphoproteomics data
Measurement: protein phosphorylation by PSPA

Genes (100):
- CPSF1 (cleavage and polyadenylation specific factor 1)
- MCM2 (minichromosome maintenance complex component 2)
- MAP7D1 (MAP7 domain containing 1)
- PDLIM5 (PDZ and LIM domain 5)
- LYST (lysosomal trafficking regulator)
- PITPNM3 (PITPNM family member 3)
- EPS8L2 (EPS8 signaling adaptor L2)
- CROCC (ciliary rootlet coiled-coil, rootletin)
- PLIN5 (perilipin 5)
- N4BP2 (NEDD4 binding protein 2)
- XAF1 (XIAP associated factor 1)
- MARCHF7 (membrane associated ring-CH-type finger 7)
- OSBPL2 (oxysterol binding protein like 2)
- TTN (titin)
- APOBR (apolipoprotein B receptor)
- TNS1 (tensin 1)
- TJP1 (tight junction protein 1)
- EIF4G1 (eukaryotic translation initiation factor 4 gamma 1)
- PDE3A (phosphodiesterase 3A)
- DTX3L (deltex E3 ubiquitin ligase 3L)
- ARHGEF12 (Rho guanine nucleotide exchange factor 12)
- RBM6 (RNA binding motif protein 6)
- ACIN1 (apoptotic chromatin condensation inducer 1)
- EP300 (EP300 lysine acetyltransferase)
- IMMT (inner membrane mitochondrial protein)
- DNM1L (dynamin 1L)
- HCFC1 (host cell factor C1)
- CRYBG1 (crystallin beta-gamma domain containing 1)
- DOK7 (docking protein 7)
- ZNF609 (zinc finger protein 609)
- CREBBP (CREB binding lysine acetyltransferase)
- SF3B1 (splicing factor 3b subunit 1)
- STMN2 (stathmin 2)
- RAD17 (RAD17 checkpoint clamp loader component)
- CTDSPL2 (CTD small phosphatase like 2)
- HPS5 (HPS5 biogenesis of lysosomal organelles complex 2 subunit 2)
- RECQL4 (RecQ like helicase 4)
- RECQL5 (RecQ like helicase 5)
- PLPP7 (phospholipid phosphatase 7 (inactive))
- SRC (SRC proto-oncogene, non-receptor tyrosine kinase)
- CRY1 (cryptochrome circadian regulator 1)
- TANC2 (tetratricopeptide repeat, ankyrin repeat and coiled-coil containing 2)
- ARFGAP3 (ARF GTPase activating protein 3)
- RBM34 (RNA binding motif protein 34)
- SIN3A (SIN3 transcription regulator family member A)
- MEX3C (mex-3 RNA binding family member C)
- CDK6 (cyclin dependent kinase 6)
- CGNL1 (cingulin like 1)
- CFTR (CF transmembrane conductance regulator)
- STAT3 (signal transducer and activator of transcription 3)
- PHACTR4 (phosphatase and actin regulator 4)
- KLC4 (kinesin light chain 4)
- CAMSAP1 (calmodulin regulated spectrin associated protein 1)
- FBXO46 (F-box protein 46)
- NBN (nibrin)
- SIAH1 (siah E3 ubiquitin protein ligase 1)
- BUB1 (BUB1 mitotic checkpoint serine/threonine kinase)
- KRTCAP3 (keratinocyte associated protein 3)
- NIPBL (NIPBL cohesin loading factor)
- FRAT1 (FRAT regulator of Wnt signaling pathway 1)
- MIDEAS (mitotic deacetylase associated SANT domain protein)
- TAGAP (T cell activation RhoGTPase activating protein)
- MINDY4 (MINDY lysine 48 deubiquitinase 4)
- RIF1 (replication timing regulatory factor 1)
- PHACTR2 (phosphatase and actin regulator 2)
- SH3KBP1 (SH3 domain containing kinase binding protein 1)
- TMEM164 (transmembrane protein 164)
- COBLL1 (cordon-bleu WH2 repeat protein like 1)
- PDE11A (phosphodiesterase 11A)
- FKBP15 (FKBP prolyl isomerase family member 15)
- EPB41L2 (erythrocyte membrane protein band 4.1 like 2)
- CSNK1G1 (casein kinase 1 gamma 1)
- SSRP1 (structure specific recognition protein 1)
- SSX2IP (SSX family member 2 interacting protein)
- TMEM201 (transmembrane protein 201)
- RIMS1 (regulating synaptic membrane exocytosis 1)
- PPL (periplakin)
- SZT2 (SZT2 subunit of KICSTOR complex)
- PTPN7 (protein tyrosine phosphatase non-receptor type 7)
- FOXO3 (forkhead box O3)
- INPP5E (inositol polyphosphate-5-phosphatase E)
- TSC1 (TSC complex subunit 1)
- SCLT1 (sodium channel and clathrin linker 1)
- FLNB (filamin B)
- DEF6 (DEF6 guanine nucleotide exchange factor)
- OSBPL11 (oxysterol binding protein like 11)
- CEP72 (centrosomal protein 72)
- LSR (lipolysis stimulated lipoprotein receptor)
- LMF2 (lipase maturation factor 2)
- RIMS2 (regulating synaptic membrane exocytosis 2)
- RIMS3 (regulating synaptic membrane exocytosis 3)
- CNOT12 (CCR4-NOT transcription complex subunit 12)
- TP53BP1 (tumor protein p53 binding protein 1)
- TESPA1 (thymocyte expressed, positive selection associated 1)
- RARG (retinoic acid receptor gamma)
- UTP3 (UTP3 small subunit processome component)
- CSF2RB (colony stimulating factor 2 receptor subunit beta)
- RSBN1 (round spermatid basic protein 1)
- RND3 (Rho family GTPase 3)
- CIZ1 (CDKN1A interacting zinc finger protein 1)
